regulation of catecholamine metabolic process
Rattus norvegicus, Gene Ontology annotations

Any process that modulates the frequency, rate or extent of the chemical reactions and pathways involving catecholamines.

Identifier: GO:0042069
Synonyms: regulation of catecholamine metabolism
Parent terms: is a regulation of amine metabolic process; is a regulation of primary metabolic process
Regulates: regulates catecholamine metabolic process
Child terms with annotated genes: regulation of dopamine metabolic process (22)
Aspect: biological process
Evidence codes: IMP mutant phenotype

Genes annotated directly (1):
- Vhl (von Hippel-Lindau tumor suppressor): involved in, IMP PMID:11912140

Further genes annotated to more specific terms (22):
Nr4a2, Hprt1, Epas1, Npy, Tacr3, Drd1, Nt5dc2, Drd4, Abat, Slc6a3, Prkn, Chrnb2, Itgam, Snca, Maob, Htr2c, Vps35, Htr1a, Comt, Park7, Pnkd, Gpr37
